Gene set: response to dexamethasone (GO:0071548)
Species: Danio rerio
Database: FishEnrichr library GO Biological Process GeneRIF Predicted zscore
Set type: genes predicted for the term from their co-expression with genes already linked to it

Genes (51):
atp6v0cb cd180 cdc14aa chrna6 clu cntn1b crb1 csf3a ctsk cxcl18b cxcl8a elovl4b fosab fosl2 foxo3b gadd45aa gatd3l gja10b gpr132b guca1ab.1 hs3st3l il1b il4 il6 inhbb
mlc1 mmp13a.1 mmp14a mmp14b mmp9 ndrg1b ndrg4 neurod1 nme2a nrl opn1lw1 pde6c pdgfrb pmaip1 prnpa rbp3 rho rhol rnf213a sdc4 sema6d slc17a7a tgfb1a tlr5b tnfa
tnfrsf1a
